# regulation of lipoprotein lipase activity

Organism: Homo sapiens
Source: Harmonizome dataset GO Biological Process Annotations
Set type: biological process
Association: gene-biological process associations from curated gene annotations
Measurement: association by literature curation

Any process that modulates the activity of the enzyme lipoprotein lipase. (Gene Ontology, GO_0051004)

Genes (14):
ABHD5 ANGPTL3 ANGPTL4 APOA1 APOA5 APOC1 APOC2 APOC3 APOH GPIHBP1 LMF1 NR1H2 NR1H3 SORT1

Link: http://amigo.geneontology.org/amigo/term/GO:0051004
